# AKAP8L (A-kinase anchoring protein 8 like)

Organism: Homo sapiens
Source: ChEA3 tissue library, brain
Content: genes co-expressed with the factor in samples of this tissue

Co-expressed genes (300):
LENG8, SNRNP70, PRRC2A, ACAP3, PKD1P1, ATN1, NUMA1, CELSR3, NLGN2, SREBF2, SRRM2, WASH5P, ZSWIM8, SBF1, PTPRS, CIC, RP11-958N24.1, TMEM259, TMEM132A, SLC9A3, RP11-1212A22.1, SPEG, B4GALNT4, DMPK, PRKCSH,
CELF3, POLR2A, PLEKHG5, INTS1, MIB2, RAI1, RUSF1, OBSCN, GDI1, CACNA1H, IGLON5, WNK2, ARHGAP33, GGT7, SYNGAP1, L1CAM, LMTK3, SGSM2, PLXNB2, MGRN1, TUBGCP6, ARFGAP1, MAPK8IP3, ANAPC2, MAST1,
CACNG7, PKD1, APC2, HDAC10, CLIP2, DDX17, PLCG1, SCAF1, EEF2, MAZ, IDUA, NPIPA1, PRR12, ATXN2L, LLGL1, MEGF8, TAOK2, BAG6, FASN, NISCH, GRIK5, PLXNB1, EVL, PPFIA3, CALCOCO1,
AGRN, SLC34A3, MICAL1, PRR36, MINK1, OBSL1, ACADVL, STRN4, OGFR, PLD3, CCDC78, ADAMTS10, HDAC5, NEURL4, MYO18A, GNB1, CADM4, NRBP2, MATCAP1, MAN2C1, SF3A2, CTIF, GPSM1, UBA1, ADGRL1,
ZC3H7B, GIGYF1, TTYH3, CELSR2, RALGDS, CAMSAP3, ADGRB2, PSAP, MTSS2, LDB1, SIN3B, ABCA3, DAB2IP, MLLT6, TESK1, LRRC4B, BRSK1, NYAP1, NCOR2, CROCC, EVI5L, CNTFR, KIF1A, TMEM94, SHC2,
SAMD14, GRK2, CHD3, KIFC2, LRP1, TNPO2, PLEC, USP20, PITPNM1, TSC2, RUSC2, MTCL2, CLSTN3, CIZ1, BTBD2, PLXNA1, CDC42BPB, MPRIP, PHF1, SEMA6C, KMT2D, CUL9, ARHGEF2, MCF2L, PDZD4,
DTX3, STX16-NPEPL1, PLCH2, FKBP8, GNAS, PRRC2B, ABCA7, KLC2, PCBP4, SPTBN2, NRXN2, TNXB, H1-0, DNAJB2, NFE2L1, GPC1, USF2, MAPKBP1, SYMPK, TMEM63C, PNPLA6, SUGP2, PACS1, ADD1, RP11-5A19.5,
ZMIZ2, GRIPAP1, MICAL3, FAM131B, AC138969.4, EXOC7, DUSP8, HIP1R, HECTD4, SPTAN1, TRIM3, TBKBP1, PRRT2, TNRC18, BRSK2, PACS2, IRF2BP1, CCAR2, PPP2R5B, CARMIL3, RERE, TRIM28, TSPOAP1, U2AF2, SEPTIN3,
HNRNPL, CIRBP, GRAMD1A, IFT140, SCRT1, WASH2P, FADS2, PALM, PIP5K1C, GBF1, DLG4, CPSF1, AP2B1, ARHGEF17, MAP3K12, SPTBN4, EFNA2, AL034550.1, NDOR1, SUN2, SLC22A17, AP2A1, DCTN1, FSCN1, RAB11FIP3,
APLP1, PKD1P5, KDM5C, PPP6R1, ARHGEF11, AKT1, TSSK5P, TRIO, SLC25A29, WDR6, RHOT2, GAK, LRCH4, CHERP, PODXL2, MT-ND5, GRINA, FBRS, CLSTN1, TAF1C, DDR1, AP1G2, MAN1B1, ZSCAN18, PPP1R12C,
APLP2, RGS11, CEP170B, C15orf62, BSG, PKD1P6, NFASC, TTBK1, PPFIA4, TNK2, CACNA2D2, AGAP3, SKI, NPEPL1, TMEM63B, MAST2, GIT1, SUN1, ATXN7L3, SRCIN1, NPDC1, PTPN23, PPP1R9B, USP5, ATP1A3,
TBC1D9B, NUCB1, PHLDB1, USP11, MADD, CENPT, MAPK8IP1, APBB1, SMG5, DCHS1, SEZ6L2, ANO8, CLPTM1, PDIA2, ARHGEF25, ZNF865, EEF1A2, PTPRU, MAP3K10, XAB2, MAP4, APP, ATP2A2, SRSF5, CACNA1B
